Pathway: Citric Acid Cycle
Species: Mus musculus
Database: SMPDB, Enrichment Map gene sets
Identifier: SMP0000057
Note: members projected from human orthologs

Genes (21):
Aco2, Cs, Dhtkd1, Dlat, Dld, Dlst, Fh1, Idh3a, Idh3b, Idh3g, Mdh1, Mpc1, Pcx, Pdha1, Pdhb, Sdha, Sdhb, Sdhc, Sdhd, Suclg1, Suclg2
